Compound: Sorbinil
Species: Homo sapiens
Database: DSigDB
Evidence: text mining of abstracts

Genes named with it (1):
- AKR1B1 (aldo-keto reductase family 1 member B): PMID 24780598, 21129963, 21129963, 19821053, 21319207, 21319207
